GO term: O-methyltransferase activity
Species: Schizosaccharomyces pombe
Database: Gene Ontology annotations
Description: Catalysis of the transfer of a methyl group to the oxygen atom of an acceptor molecule.
Identifier: GO:0008171
Parent terms: is a methyltransferase activity
Child terms with annotated genes: carboxyl-O-methyltransferase activity (4); 3-demethylubiquinol 3-O-methyltransferase activity (1); RNA 2'-O-methyltransferase activity (6); 3-demethylubiquinone 3-O-methyltransferase activity (1); RNA 5'-gamma-phosphate methyltransferase activity (1)
Aspect: molecular function
Evidence codes: EXP inferred from experiment; IBA biological aspect of ancestor; IEA electronic annotation

Genes annotated directly (4):
- bmc1 (Bin3 family regulator): enables, IBA
- cmt1 (catechol O-methyltransferase 1): enables, IEA; IBA
- cmt2 (catechol O-methyltransferase 2): enables, EXP PMID:31053915; IEA; IBA
- hen1 (S-adenosylmethionine-dependent methyltransferase): enables, IEA; IBA

Further genes annotated to more specific terms (9):
- spb1 (rRNA methyltransferase Spb1)
- mam4 (protein-S isoprenylcysteine O-methyltransferase Mam4)
- ppm1 (leucine carboxyl methyltransferase Ppm1)
- mrm2 (2' O-ribose methyltransferase Mrm2)
- pcm2 (protein-L-isoaspartate O-methyltransferase Pcm2)
- mrm202 (2' O-ribose methyltransferase Mrm2-like protein)
- mrm1 (ribose methyltransferase)
- fib1 (fibrillarin)
- coq3 (hexaprenyldihydroxybenzoate methyltransferase Coq3)
